Phenotype: increased creatinine clearance
Species: Mus musculus
Database: Mouse Genome Informatics, Mammalian Phenotype annotations of single-gene genotypes
Description: increased rate of the process in which creatine is removed from the blood via renal filtration and its constituent parts degraded
Identifier: MP:0005557
Parent terms: is a abnormal renal filtration rate

Genes whose perturbation gives this phenotype (4):
- Lepr (leptin receptor): Lepr<db>/Lepr<db> PMID:12651605
- Umod (uromodulin): Umod<tm1Kuma>/Umod<tm1Kuma> PMID:24324041
- Mas1 (MAS1 proto-oncogene, G protein-coupled receptor): Mas1<tm1Bdr>/Mas1<tm1Bdr> PMID:19262461
- Slc12a1 (solute carrier family 12, member 1): Slc12a1<urehr3>/Slc12a1<urehr3> PMID:20219826
